ZNF568 (zinc finger protein 568)
Homo sapiens, ChEA3 tissue library, retina

Content: genes co-expressed with the factor in samples of this tissue

Co-expressed genes (300):
ZNF264, ZFP14, EFCAB6, ZNF780A, ZNF470, CDKL5, TCEANC, NAPG, ZNF570, BCLAF3, AMN1, ZNF546, ZNF791, LRRC57, AK9, ZNF529, TBC1D32, FGGY, SPEF2, MCF2L2, ZNF44, ZNF493, PPM1K, HYDIN, NEGR1,
WDR31, ZNF549, ZNF585A, LYRM7, PKHD1, ZNF585B, ZNF829, DNAH9, ZNF347, CFAP221, ZNF506, CCDC180, ZNF480, CCDC148, ZNF562, SCD5, THUMPD1, ZNF441, ZNF430, PRDM5, ZNF583, LINS1, ZNF333, TEX9, CSMD1,
WDR89, DNAAF4, COL28A1, GPR137C, CCDC91, CHURC1, SBSPON, ZNF439, ALDH2, ZNF814, POFUT3, ABCA13, ZNF426, TCTN2, ZNF578, UNC80, DNAH6, ZNF429, ZNF793, ZNF383, ZNF557, USP33, DMAC2L, SCAND2P, XKR9,
ZNF385C, ZNF527, ZNF490, KPNA5, DNAL1, ZNF649, RP11-111M22.2, SLC35F4, DDX25, METTL6, ZDHHC15, SLC9C2, STK33, ATE1, MATN1, ZNF542P, PTH2R, GLDN, RPS6KA5, CTD-2554C21.2, CEP43, GRM7, NTRK3, HINFP, METTL25,
CDKL3, EIF4E, ZNF225, GABRB2, ZNF788P, DGKB, CAPS2, ZNF37A, LRIG2, TLR7, AP4S1, BCAS3, MDH1B, FTO, GABPB2, ZNF442, MPV17L, ARHGAP26, SLC7A14, RFTN2, GLRA3, RGPD6, LRTOMT, ABCA9, RP11-568K15.1,
ZNF471, FUT3, TFIP11, ZNF101, CCDC66, ATP9B, ABCA6, DACT3, IFT38, ZNF626, ZNF224, WHAMMP2, INTU, STK3, ZNF766, CALB1, WDPCP, PXYLP1, RP11-460G11.2, MTO1, DNAI4, ORC4, DCDC1, CFAP251, VPS13B,
CACNB4, TAT, ADAM32, RP11-515E23.1, RP11-755J8.1, CCDC171, SEPTIN7P2, TMEM116, SFXN5, NEK10, RPS6KA6, INPP5B, RIC3, CFAP70, ATP1A4, ADCY2, KCNJ5, TPM3P9, ZSCAN30, FGF13, RNF115, SULT1C5P, CCDC144BP, ZNF571, TBCK,
ASB3, ZNF268, CACNA1D, CACNA1A, ARHGEF9, NELL1, CECR7, FAM228B, ACADSB, ODF2L, ZNF445, GRIN2B, NME7, ZNF667, ZNF382, ZNF365, CFAP69, SEL1L2, TTC39B, KATNAL2, PXMP4, ZNF19, SLC11A2, ANKEF1, FLT1,
C12orf76, CNBD2, WDR93, SDCCAG8, PKD1L1, PAAF1, CFAP54, CYP46A1, PACRGL, FER, SEC14L6, USP32P1, BLOC1S6, ABHD12B, RNFT2, TMEM220, ZNF844, KIAA1328, KSR2, MUPP, ASTN2, KRABD5, CSTPP1, EFHC1, FCGR2B,
REL, MCM9, WHAMMP3, MIPOL1, TTC34, TRGV9, SLC35E3, FRK, ACYP2, CDH8, IGFL4, CCDC30, TMEM266, KLF8, FAM241A, CDH26, TRMT9B, SLC35A5, ZNF701, KASH5, FNTA, RP13-726E6.2, IRAG2, FBXO15, KCNC4,
ASAH2B, VWA7, EPB41L4A, KIF6, CRYBB2P1, TMEM45A, CCT6B, LASP1NB, CYP4F11, C12orf60, SPATA7, MTND6P14, TCAF2, CYB5R4, ANKRD26P1, RPAP2, PDE1B, APOL4, SPATA6, FCRL5, SKINT1L, WBP2NL, LRP2BP, ADAMTS4, DIPK2B,
RPL23AP82, PDCD6IPP2, CCDC144A, ZNF840P, DNAH10, TBC1D8B, ZNF283, PCDHA4, ZNF37BP, ZNF675, GABRA4, NAALADL2, ATP10B, GIMAP5, AL356289.1, DZIP3, NDP, ZNF100, ZNF630, EFCAB12, AC024560.3, TAF8, AGBL4, CTC-281F24.3, HYCC2
